GO term: protein N-terminal-serine acetyltransferase activity
Species: Aspergillus nidulans FGSC A4
Database: Gene Ontology annotations
Description: Catalysis of the reaction: acetyl-CoA + N-terminal L-seryl-[protein] = CoA + H+ + N-terminal Nalpha-acetyl-L-seryl-[protein].
Identifier: GO:1990189
Synonyms: peptide-serine-alpha-N-acetyltransferase activity
Parent terms: is a protein-N-terminal amino-acid acetyltransferase activity
Aspect: molecular function
Evidence codes: IBA biological aspect of ancestor; IEA electronic annotation

Genes annotated directly (2):
- ANIA_08604 (GNAT family N-acetyltransferase): enables, IBA
- ANIA_03825 (N-terminal L-serine N(alpha)-acetyltransferase NatD): enables, IBA; IEA
